# Alpha-Globulins

Organism: Homo sapiens
Source: Enrichr library PhenGenI Association 2021
Set type: genes mapped to variants associated with a trait
Resource: https://www.ncbi.nlm.nih.gov/gap/phegeni

Genes (121):
ZNF648, GFOD1, COA1, TRC-GCA21-1, KRT8P32, AAK1, ATP5F1AP3, NPY, RBM48P1, PKD1L3, LOC101927975, LOC339529, PLSCR5, ZYG11AP1, CHSY3, POLR2A, ATP2C2, RBBP6P1, ERVFRD-1, DISP3, ATP2A2, CACNA1E, MIR1273C, NEDD9, SUSD4,
PSME2P1, FAM135A, LSM1P1, RPS26P46, ZFAND3, FAM234B, KIF18A, MCTP1, RPS4XP7, TNP1, BAMBI, TBX5-AS1, LINC03122, LRATD1, DHX38, NPM1P47, AUTS2, CDC14A, HNRNPCP9, ATP6V1G1P7, NBAS, CREG1, ASB3, CYLC2, POU3F2,
TBX5, PRKD1, RPL7P45, STK17A, FBXO8, TRAM2, APOOP2, DIRC3, ORC2, PALS2, BLOC1S5-TXNDC5, RPL21P71, OSTF1P1, DHODH, LOC101927045, TRC-GCA12-1, TMEM248P1, LRRC8C, SERBP1, TTC6, GSG1, RPL39P31, CCSER1, NOX3, CDH13,
SNRPD2P1, SOCS5P1, RPS18P4, MIR4431, DLX6-AS1, KRT8P25, MARK2P10, RPL38P1, EDIL3, LINC00837, RPL29P25, RPL31P42, IFT81, TXNL4B, RBBP4P6, RNA5SP321, RPL21P16, CSMD1, NACAP2, SNHG28, LINC01543, TIAM2, RANP6, DYNLL1P7, RORB,
SCAF8, ACSS3, MDGA1, HEBP1, ANXA1, LRRC8D, BLVRA, LOC101927998, EIF4EBP2P3, HTR7, RPL3P6, FBXO2, HNRNPA1P20, SCN5A, LOC102723876, ARHGAP22, SCN10A, MRPS24, PPP1CC, HPR, C2CD4B
